Organism: Homo sapiens
Source: miEAA, miRTarBase mature

microRNAs (2):
hsa-miR-25-3p hsa-miR-22-3p

microRNA set: PEX5
